Organism: Homo sapiens
Source: Enrichr library Rummagene signatures
Set type: gene sets mined from supplementary tables of open-access papers
Resource: https://rummagene.com/

Labelled down (1196):
STRCP1, ADAM33, GABRP, EHF, SLC16A7, KBTBD12, ADRA2A, ELMOD1, ELN, LARGE2, TRIM55, PSG8, ANXA9, GGT6, SLC6A2, TENM2, PAK6, COL28A1, CLEC3B, LGALS7B, POLR2M, CAMSAP3, STAP2, ANKRD29, FASN,
GSTA5, KRT19, PLLP, CASQ2, USP43, GLB1L3, ACP3, IRF6, YBX2, ADGRG2, SPRR1A, ACAT2, PXMP4, EVPL, CTSL, HOMER2, PHYHD1, CUX2, CDCP1, LRIG1, OLAH, PIK3C2G, SEC14L4, CYP2B6, HLF,
TGM5, PNPLA3, TSPAN2, B4GALNT3, CST6, HEATR4, TCEA3, FHIP1A, GPD1, SPRR2E, ELOVL4, NSUN7, LIPH, HES2, EDN1, KRTAP4-7, FST, DNER, KLK1, PLIN4, TIMP4, ATP2C2, KITLG, MYO5C, VIT,
MAST4, CYP2C18, ECHDC2, SPRR2A, CA3, CILP, SLURP1, AP1M2, COL23A1, NLRP1, ATP1A2, CEACAM6, CRACR2B, TNMD, PBX1, SYN2, QSOX1, CDA, CYP21A1P, ALDH3B2, IFFO2, ZDHHC2, DEFB4A, BTG3, ZNF716,
FBP1, CLCA2, GJA1, MALL, ACOX2, PADI2, SLC18A2, SLC52A2, HMGCS1, CEACAM19, VSIG10L, LPAR1, PPARGC1A, SLC52A1, ABLIM1, OLFM4, PAIP2B, GLB1L2, GIPC2, PLA2G4F, PTK6, ABCA12, ST6GAL2, PRRG3, PDPN,
PRSS8, SV2B, LYPD3, ELOVL3, RYR3, CYP3A5, GABRA4, CMA1, NMNAT2, KRT2, CEACAM21, DACH1, KRT80, IL18, SERPINB5, CLXN, HCAR2, ZC2HC1B, SACK1G, SOX9, YIF1B, STOX2, CYP4X1, HOPX, AADACL2,
ALDH1L1, SYPL2, LGR5, GDPD2, SACK1B, PLAGL1, HEPH, FGFR3, SLC25A35, HBB, SFN, CDSN, CYP4B1, DSG1, TSTD1, SPATA6L, NFIX, SRD5A1, TGM1, FGF18, TNNT2, SDR16C5, FHL1, ZBTB7C, SERPINB4,
ITGA8, DGAT2, SLC26A9, IL20RB, PON1, CAPN6, FOXE1, STX19, KLC3, TTC39B, CRISP2, MPZL3, DSC1, KRTAP9-9, KRT78, EMILIN3, TACC2, GJB2, PKIB, RUNX1T1, CGNL1, LCE3A, BTC, CDO1, GPR15LG,
ZG16B, TP63, CRIP1, HBA2, LRRC10B, S100A2, TPD52L1, HCAR3, BOK, FAM110C, CLSTN2, TLCD1, KRTAP19-5, SLC46A2, SCN3B, EPB41L5, TMEM213, COX7A1, ROS1, SHANK2, MEGF6, PKLR, MYH11, SLCO4C1, CPA4,
ITGB4, FADS2, EPS8L2, KRTAP9-7, CWH43, ZNF711, MAP6, KRTDAP, IGSF10, KRT81, KRT77, TYRP1, CNKSR1, BAG1, RASAL1, TMC4, HGD, ZNF708, SPRR1B, OLFM2, HYAL1, KCND3, ADH1A, RIMBP2, MAP3K9,
COL4A5, HSD11B2, SORD, EPHB6, TUBA4A, LYPD6B, STEAP4, ABCA4, MOGAT1, CES4A, TSPAN8, DHCR7, SYNE1, GLDC, SDC1, CD36, PAMR1, TMPRSS11E, RNF217, ID1, RBP4, COL6A5, PAPPA, PLA2G3, TPSAB1,
CLEC5A, S100A7A, PTPRD, SULT2B1, SERPINB13, RUNDC3B, BCL2L10, FOLR1, STRC, CCBE1, SCGB2A2, S100A7, MFSD2A, HLA-DQB1, ITGBL1, ZNF385A, SMAGP, CIDEA, CORO2A, TMEM132C, RHBG, ADGRF4, ANK3, WFDC2, SERPINB2,
KRTAP1-1, KRTAP9-8, RNF39, PSG3, COBLL1, SLC44A5, MAL2, PLEKHA7, KRTAP9-2, NAP1L2, FCER1A, FABP4, WFDC3, ALDH3A2, CALML3, SBSN, ZBTB16, GFRA1, SLC25A18, REEP6, SLC2A1, SPTBN5, INAVA, F2RL1, TMEM139,
HSD17B2, TNS4, SNCAIP, LPAR3, GSTM1, ZNF185, CYP2E1, NPNT, RASSF6, ATP8B1, ATP13A4, CASZ1, IGFL4, S100A14, GRAMD1C, LCE1B, SLC23A1, EPHA7, TFCP2L1, CAPN13, PRDX2, NECTIN1, ASCL2, BMP2, KRT35,
SLC24A3, SLC7A2, SGK2, CCDC178, SYBU, DSC2, PLEKHG6, SEMA3G, RAB27B, IGSF9, CFAP70, CNTN1, PTPN20, FAR2, ANKRD22, CYB5R2, STON2, PNLDC1, CRCT1, RSPO1, SH3RF2, FERMT1, NPY1R, GCOM1, AGR2,
WNT3, LY6G6C, GPX3, KDF1, PTGS1, CHDH, ACTC1, UNC93A, ELAPOR1, DAPK2, CHRM3, GPR39, SLITRK4, KRTAP4-6, PDZD2, VGLL3, HSD11B1, HAL, FUT2BP, CTNNBIP1, DEFB4B, RAB25, PSG9, ELF3, GATA3,
KLK10, KLK7, ZNF732, ANO9, SKIDA1, ACER1, RPRML, DHCR24, SCNN1G, FAM107A, ANKRD35, LCE3D, HYAL4, LRRN1, KRT9, DDAH1, KRT1, KRTAP2-1, IGSF9B, EGLN3, SAA1, GLDN, TPPP, KLB, PRR9,
KLK8, DSC3, TACR1, ALDH3A1, KRTAP2-4, MYCLP1, BPIFC, KRTAP7-1, RORA, ACSM3, TMEM45A, PADI1, FGFR2, ZNF90, PLA2R1, MYZAP, KRTAP1-3, RASSF10, CDKN2A, CAPN8, PRSS12, RHCG, SGPP2, TMEM61, SLC47A2,
LDOC1, RHOV, SERTAD4, SNTG2, PCP4L1, FOXH1, TSHZ2, KLK5, PLEKHG5, CPA3, EFEMP1, SCGB2A1, DEFB1, TRIM29, TMEM91, SACK1A, KRT32, TGM3, AQP5, PPARG, ECRG4, THRSP, EPHA4, EPN3, KRTAP9-4,
DMKN, CKB, ANXA8L1, TSPAN11, SLC19A3, ABLIM2, CRABP2, AGTR1, PTPN3, MARVELD2, DYNLRB2, HBD, SMPD3, CES1, CLDN8, AHNAK, CHI3L1, EPS8L1, CAPNS2, FAT2, SLITRK6, SYNPO2, PPP1R1A, RGS22, LAMB3,
SFRP2, FCGBP, LHX2, PSG4, LRRC8E, MB, CYP4F22, ANGPTL1, MAOA, SACK1C, AKR1B15, MYH14, KLK11, ABHD12B, MYOF, SPRR2B, EDAR, LIPG, ALOXE3, ARHGAP8, ZNF595, IVL, DUOX2, LY75, LCE3E,
PRDM16, AHNAK2, HMGCS2, LY6K, OSR1, KIFC2, RBM24, NR3C2, H2AC8, ZNF718, SMOC2, LYNX1, CDKN2B, TPSB2, SCN4B, FLG2, LGALS7, CKMT1B, ERBB2, SCARA5, AGPAT3, ATP12A, SLC25A34, CHP2, DST,
ASS1, TENM1, KCNK1, KRT6C, PDZK1, SPRR3, PCP4, CMYA5, KRTAP1-5, COL6A6, SPRR4, LY75-CD302, EPHX3, CCN6, CDS1, FOXN1, DSP, CRACDL, ADCY2, CKMT2, CA13, S100A8, SOX15, TRPV6, CXCL14,
PCDH20, PKP2, MUSTN1, CEACAM7, BSPRY, ESRP1, HIF3A, LLGL2, LAMC2, SPINK5, CTSV, TC2N, PLAAT1, PPP1R13L, RERG, TM7SF2, MECOM, IRAG1, GHR, TJP2, SPATA18, STMN2, KCNK5, CORIN, TLCD4,
DSG3, GSTA3, LCE1C, RNF128, MYCL, SLN, SP6, GRAMD2A, PPP1R14C, NMU, BRI3BP, S100A7P3, GRTP1, SUSD4, CA6, EFS, WNK2, SLC28A3, CAPZA3, MEOX2, KCNK7, CD207, PTGER3, GSTM5, CERS3,
STARD5, BCAM, JUP, GRHL3, PATJ, ENDOU, FETUB, NHSL3, LY6D, DLL1, SLC5A1, CLCA4, GPRC5D, KRTAP19-1, HLA-DQB2, IMPA2, KRTAP1-4, SPRR2D, RIMS3, TMEM125, PRR15L, WWC1, CDKL2, ELMO3, MOGAT2,
FIBIN, FUT2, GJB3, ABTB3, IRX2, SLC35F3, GPT2, APCDD1, AOPEP, NIT1, TTC22, ARHGEF4, PADI3, CYSRT1, KLF8, PKP3, DAPL1, SLC47A1, VSNL1, NTRK2, SLC14A1, CALB2, KRT71, CPEB3, FOXC1,
SUSD2, CHRDL1, BEAN1, MPP7, DIO2, KRT86, ARHGEF28, KRT33A, SELP, OVOL2, ACTG2, FCHSD2, NLRP7, OTUB2, AXIN2, POF1B, DUOX1, MYO5B, CEACAM1, NTF4, STAC2, FGF11, PNPLA1, ERBB4, ADGRL3,
KRT5, EPPK1, RBM47, MUC20, WNT4, ACSL1, CFTR, PCSK5, SSTR1, SERPINA12, GPLD1, ESPN, CYB5A, BAIAP2L1, SLC26A3, GJB5, SLC1A6, KRTAP2-2, CGN, ZNF726, SYTL1, GRIN2A, LRATD1, DUOXA1, EPHA1,
IL20RA, OSBPL6, IGFL3, ELAVL2, NEURL1B, SERPINB7, NEXMIF, AJUBA, INSIG1, COMP, PRIMA1, AKR1C1, TPPP3, PDE6A, KRTAP19-3, EN1, ALOX12, CTSG, SCEL, S100A3, CDHR1, RPS6KA6, KLRG2, SPRR2G, AQP3,
LCE3B, SLC6A4, LYNX1-SLURP2, ISM1, FADS1, OBSCN, PITPNM3, DPT, GJB6, MPZL2, EPCAM, BICDL2, ZP1, BNC1, ASAP3, RERGL, CDH3, IL1RN, GPR157, KRTAP4-1, ARG1, ADCYAP1R1, NTN1, GRP, MFAP5,
SLC15A1, CTNND2, PID1, EML6, MAPK13, PARM1, SLC60A1, CKMT1A, BCL11B, COL4A6, ST14, KRT16, FBLN2, PDZK1IP1, PCDH8, TRIM7, SLC27A2, POU2F3, EMX2, CSTA, TFAP2B, HDC, COCH, NOS3, LCN2,
ITGB6, PERP, TWIST2, AKR1C4, FOXQ1, ADAMTS15, MYOCD, FAM167A, SLC46A3, ADTRP, CNN1, CFAP251, SACK1F, BBOX1, DSG4, GRHL2, CLDN10, ZNF728, ELF5, DLX3, PRSS1, CLMP, PIP, TNN, JMJD7,
FOXI1, HBG1, ADAMTS8, ENTPD3, GRB14, DSG2, NUAK1, OVOL1, EXPH5, KRT4, IGFL2, PRSS16, AR, MAP7D2, SULT1E1, CRYBG2, KRTCAP3, THSD4, CYP21A2, ATP6V1C2, GABRE, PON3, BTNL9, RPH3AL, PINLYP,
TMEM45B, MSMB, SLC39A2, SPRR2F, CADM2, PKIA, ALOX15B, AACS, BTBD16, CEBPA, OLFML1, TRIM10, CLDN1, MAGI1, MMP7, ESRRG, CLDN4, CXADR, TENM4, HAO2, GPC1, CA12, SAMD5, ZC3H12A, F11R,
MMP14, SAA2, DQX1, CALML5, PSAPL1, AREG, KRT75, SERPINB3, ASPRV1, KRT73, KRT85, HBA1, EGFR, LY6G6D, PRSS3, PCSK2, HOOK1, PPL, EFNA5, CRAT, PPP2R2C, LDHD, KRT27, PALMD, KRTAP4-11,
KRTAP2-3, IL22RA1, CYP4F3, CCL19, FUT1, SLC27A6, MMP28, SCN7A, CHMP4C, ANXA8, AGFG2, MAB21L4, C1QTNF7, KRTAP4-12, KRTAP9-6, HSD3B2, BMP7, KCNJ15, GPR87, ESRP2, IRX4, EMP2, MMP27, TMEM79, VAV3,
ELOVL5, CDC42BPG, DHRS9, ITIH5, ARHGEF37, GCC2, PLEKHA6, NDNF, SLC30A10, NOS1, GSTA2, SCNN1B, ADIPOQ, TUFT1, HS3ST6, SLC5A9, ELOVL7, KRT25, TMEM63C, PM20D1, ALOX12B, TGFA, CD9, COBL, CLIC6,
ADH1B, SPINT2, PAQR5, EVA1C, ATG9B, KRT23, SPTLC3, CCL27, CFAP107, ANXA3, PROM2, TSKU, TESMIN, PSG6, KRT6B, LRG1, P2RY14, BICDL1, BCL11A, EREG, LCE3C, RORC, NECTIN4, KRT79, AKR1B10,
ZNF490, H2AC4, AOX1, RHOD, TG, AWAT1, LVRN, GK5, PGLYRP4, ESYT3, CDC50B, ACSBG1, IL36G, RAI2, SPINK7, LAD1, PEG3, ABCC3, UPB1, WNT16, FLRT2, KLK6, HSD3B1, KCNK6, SLPI,
PLIN5, TMEM154, AKR1C2, TMEM40, ACADL, PLIN1, BNIPL, BUB1B-PAK6, RDH12, PIGR, GREM2, SGCG, OMD, WIF1, ALDH2, VWA5A, FGF9, TACSTD2, THRB, PLAC9, SYNE4, OSR2, TMPRSS4, PSG1, KRTAP4-5,
KRTAP9-3, GDA, CCDC85A, COL7A1, GLS2, SEZ6L, NOD2, VDR, SLC16A14, CCDC3, CBLC, GSTA1, RAPGEFL1, REEP1, CNFN, PTPRF, SFTPD, SCN3A, KRT74, ALKAL2, ADCY4, SLC4A11, PPP1R1B, KRTAP3-1, CBLN2,
EPB41L4B, ADH1C, LTF, SLC22A3, MUC15, NOVA1, HBG2, DEGS2, ZNF117, PAWR, PIRT, VIPR1, MYBPC1, UBIAD1, ME1, TMPRSS13, GPRIN2, KLF4, PRODH, TAL1, AXDND1, KRTAP4-3, IRX3, XDH, MFAP4,
PRSS2, PKP1, DLG2, FBXL16, KY, VTCN1, FANK1, MRAP, TMPRSS2, CAMK1D, ROBO2, CEACAM5, PSORS1C2, NEBL, WFDC5, ECM2, KRTAP17-1, TMEM254, PRSS3P2, KRT10, ZNF750, TENT5B, JAG2, CD24, LCE1E,
KRT6A, ABI3BP, PREPL, LTB4R, MASP1, TCHH, SAMD12, MGST1, IL36RN, PHYHIP, CRISP3, DPP6, SDR42E1, FLRT3, PECR, KRTAP3-3, SCNN1A, PLEK2, PDZK1P1, UGT1A1, WDR72, IL1R2, SMIM5, S1PR5, ATP6V0A4,
KRT82, GRHL1, KRTAP19-6, FA2H, SOX7, KRT7, AZGP1, EFNA3, EFNB2, KRTAP11-1, NIPAL4, DCN, CES1P1, CCL22, GSTO2, NLRP2, XKRX, GALNT16, KRTAP8-1, TMCC3, FGFBP1, NPR3, AKR1C3, ABHD5, KRT14,
LGR6, SLC6A14, WFDC12, CLIC3, PPM1L, SOSTDC1, FZD10, NMNAT3, TJP3, OGN, ADRB2, SLCO2A1, GSDMC, HAS3, DNASE1L3, KRT15, LRRC15, GAL, JAM2, HR, LMOD1, LAMA3, PTGDS, GNA15, NTRK3,
UBE2QL1, NGEF, ALS2CL, FABP7, MUC1, COL17A1, DNAH8, DENND2C, MACC1, FRZB, MST1R, SLIT3, DKK3, DKK2, PGM5, SH3BGRL2, CFD, CD300LG, SHB, PSG7, KLF5

Gene list: PMC5321451-pone.0172498.s008.xlsx-down MM Vs N-Unnamed 7
Study: PMC5321451
